CSTF2 (Homo sapiens): relations recorded in curated interaction databases

CSTF2 interacts with AATF (BioGRID) [PMID 31363146]; ABHD11 (IntAct/BioGRID) [PMID 32296183]; ACTC1 (BioGRID) [PMID 30890647]; AGER (BioGRID) [PMID 26186194]; AKAP1 (BioGRID) [PMID 34079125]; AKAP8L (IntAct/BioGRID) [PMID 32296183]; ANAPC2 (BioGRID) [PMID 34079125]; ANKRD10 (IntAct/BioGRID) [PMID 32296183]; APP (BioGRID) [PMID 21832049]; ARHGAP22 (IntAct/BioGRID) [PMID 32203420]; ASH2L (DIP) [PMID 19136632]; ATF1 (BioGRID) [PMID 35271311]; ATG16L1 (BioGRID) [PMID 30196744]; ATP23 (IntAct/BioGRID) [PMID 32296183]; BABAM1 (BioGRID) [PMID 22863883]; BAG6 (IntAct/BioGRID/HPRD) [PMID 16169070]; BAP1 (BioGRID) [PMID 35446349]; BARD1 (IntAct/BioGRID/HPRD) [PMID 10477523, 11257228, 20379136]; BRCA1 (IntAct/BioGRID/HPRD) [PMID 10477523, 11257228]; BRD4 (BioGRID) [PMID 32416067, 35987950]; CCNF (BioGRID) [PMID 33729478]; CD2AP (BioGRID) [PMID 26344197]; CDC73 (IntAct/DIP/BioGRID) [PMID 19136632]; CDKN2A (BioGRID) [PMID 22863883]; CDSN (BioGRID) [PMID 32296183].
CSTF2 interacts with CEACAM6 (IntAct/BioGRID) [PMID 32296183]; CEP126 (IntAct/BioGRID/HPRD) [PMID 16169070]; CEP170P1 (IntAct/BioGRID) [PMID 26496610]; CFTR (IntAct) [PMID 36012204]; CHD3 (IntAct/BioGRID/HPRD) [PMID 16169070]; CHMP2A (BioGRID) [PMID 26344197]; CNOT2 (IntAct/BioGRID) [PMID 32296183]; CPEB1 (IntAct/BioGRID) [PMID 28514442, 35140242]; CPSF1 (IntAct/DIP/BioGRID/HPRD) [PMID 10669729, 19136632, 26344197]; CPSF2 (IntAct/DIP/BioGRID/HPRD) [PMID 10669729, 18288197, 18688255, 19136632, 26344197]; CPSF3 (IntAct/DIP/BioGRID/HPRD) [PMID 10669729, 18288197, 18688255, 19136632, 24981860, 26496610]; CPSF4 (IntAct/DIP/BioGRID) [PMID 19136632, 24981860, 28514442]; CPSF6 (BioGRID) [PMID 22939629, 35271311]; CSTF1 (BioGRID/HPRD) [PMID 10477523, 10669729, 26344197]; CSTF2T (IntAct/BioGRID) [PMID 26344197, 28514442, 33961781]; CSTF3 (IntAct/DIP/BioGRID/HPRD) [PMID 10669729, 19136632, 22939629, 26344197, 35177536]; CTBP2 (IntAct/BioGRID) [PMID 32296183]; CTR9 (DIP) [PMID 19136632]; CUL4B (BioGRID) [PMID 28225217]; CUL7 (BioGRID) [PMID 24711643]; CYP1A1 (BioGRID) [PMID 26186194]; DDB1 (BioGRID) [PMID 22939629]; DDX1 (BioGRID/HPRD) [PMID 11598190, 22939629]; DDX19B (BioGRID) [PMID 26344197]; DNAAF2 (BioGRID) [PMID 24981860].
CSTF2 interacts with ECH1 (IntAct/BioGRID/HPRD) [PMID 16169070]; EEF1G (IntAct/BioGRID/HPRD) [PMID 16169070]; EIF4B (BioGRID) [PMID 22939629, 26344197]; ELAVL1 (BioGRID) [PMID 29395067]; ELP1 (IntAct/BioGRID/HPRD) [PMID 16169070]; ERG28 (IntAct/BioGRID/HPRD) [PMID 16169070]; ESR2 (BioGRID) [PMID 29509190]; EWSR1 (BioGRID) [PMID 24999758]; FAM168B (IntAct/BioGRID) [PMID 32296183]; FANCD2 (BioGRID) [PMID 31180492]; FEZ1 (IntAct/BioGRID/HPRD) [PMID 16169070]; FIP1L1 (IntAct/DIP/BioGRID) [PMID 19136632, 26496610]; FUS (BioGRID) [PMID 35271311]; GET4 (BioGRID) [PMID 22863883]; H4C1 (BioGRID) [PMID 30804502]; H4C11 (BioGRID) [PMID 30804502]; H4C12 (BioGRID) [PMID 30804502]; H4C13 (BioGRID) [PMID 30804502]; H4C14 (BioGRID) [PMID 30804502]; H4C15 (BioGRID) [PMID 30804502]; H4C16 (BioGRID) [PMID 30804502]; H4C2 (BioGRID) [PMID 30804502]; H4C3 (BioGRID) [PMID 30804502]; H4C4 (BioGRID) [PMID 30804502]; H4C5 (BioGRID) [PMID 30804502].
CSTF2 interacts with H4C6 (BioGRID) [PMID 30804502]; H4C8 (BioGRID) [PMID 30804502]; H4C9 (BioGRID) [PMID 30804502]; HDHD3 (IntAct/BioGRID) [PMID 32296183]; HEXIM1 (BioGRID) [PMID 29845934]; HGS (IntAct/BioGRID) [PMID 25416956, 32296183]; IMMT (IntAct/BioGRID/HPRD) [PMID 16169070]; INCA1 (IntAct/BioGRID) [PMID 32296183]; ITFG1 (BioGRID) [PMID 25437307]; KAT5 (IntAct/BioGRID/HPRD) [PMID 16169070]; KIAA1143 (BioGRID) [PMID 26344197]; KIF14 (BioGRID) [PMID 31586073]; KIF21B (IntAct/BioGRID) [PMID 26496610]; KMT2C (DIP) [PMID 19136632]; KRT222 (IntAct/BioGRID) [PMID 30021884]; LEO1 (DIP) [PMID 19136632]; LMBR1L (BioGRID) [PMID 31073040]; LSM8 (BioGRID) [PMID 22863883]; MAP4 (BioGRID) [PMID 22863883]; MAX (BioGRID) [PMID 22939629]; MDC1 (IntAct) [PMID 29656893]; METTL15 (IntAct/BioGRID) [PMID 32296183]; METTL27 (IntAct/BioGRID) [PMID 32296183]; MIR19A (BioGRID) [PMID 28431233]; MIR92A2 (BioGRID) [PMID 28431233].
CSTF2 interacts with MKNK2 (IntAct/BioGRID) [PMID 26496610]; MOV10 (BioGRID) [PMID 22658674]; NGEF (BioGRID) [PMID 32203420]; NONO (BioGRID) [PMID 26344197]; NOP53 (BioGRID) [PMID 24981860]; NUP153 (BioGRID) [PMID 22939629]; NUPR1 (BioGRID) [PMID 32780723]; OBSL1 (BioGRID) [PMID 24711643]; P4HA1 (BioGRID) [PMID 33961781]; PABPC1 (BioGRID) [PMID 26344197]; PAF1 (DIP) [PMID 19136632]; PALM2AKAP2 (BioGRID) [PMID 22863883]; PAPOLA (BioGRID) [PMID 26344197]; PAPOLB (BioGRID) [PMID 26344197]; PARN (IntAct/BioGRID) [PMID 20379136]; PCF11 (BioGRID) [PMID 26344197]; PFDN6 (BioGRID) [PMID 26344197]; PIP5K1A (DIP) [PMID 18288197]; PLEKHA4 (BioGRID) [PMID 31091453]; POLR2A (BioGRID) [PMID 9002523]; POU6F2 (IntAct/BioGRID) [PMID 32296183]; PRDM6 (IntAct/BioGRID) [PMID 32296183]; PRKN (BioGRID) [PMID 35987950]; PRNP (IntAct/BioGRID) [PMID 29791485]; RASGRF2 (IntAct/BioGRID) [PMID 32203420].
CSTF2 interacts with RBBP5 (DIP) [PMID 19136632]; RBBP6 (BioGRID) [PMID 25319826]; RBM14 (BioGRID) [PMID 35271311]; RFX6 (IntAct/BioGRID) [PMID 32296183]; RNF123 (BioGRID) [PMID 29676528]; RP2 (BioGRID) [PMID 26186194]; RUNX1 (BioGRID) [PMID 28533407]; SAXO4 (IntAct/BioGRID) [PMID 32296183]; SH3KBP1 (BioGRID) [PMID 26344197]; SLC25A41 (BioGRID) [PMID 26186194]; SLC30A4 (BioGRID) [PMID 26186194]; SMC1A (IntAct/BioGRID) [PMID 30021884]; SNRNP70 (BioGRID) [PMID 29802200]; SNRPA (BioGRID) [PMID 35271311]; SNRPB (BioGRID) [PMID 35271311]; SNRPC (BioGRID) [PMID 35271311]; SPAG8 (IntAct/BioGRID) [PMID 25416956, 32296183]; SRRM1 (BioGRID) [PMID 16159877]; SS18L1 (IntAct/BioGRID) [PMID 25416956]; SSRP1 (BioGRID) [PMID 35271311]; SSU72 (IntAct/BioGRID) [PMID 27880917]; STH (IntAct/BioGRID) [PMID 32296183]; SUB1 (BIND/IntAct/BioGRID/HPRD) [PMID 11389848]; SYMPK (IntAct/DIP/BioGRID/HPRD) [PMID 10669729, 18288197, 19136632, 24981860, 26496610, 29395067 and 1 more]; TAF1 (BIND) [PMID 12808131].
CSTF2 interacts with TFG (IntAct/BioGRID) [PMID 25416956, 32296183]; TIPARP (BioGRID) [PMID 35439318]; TLE3 (IntAct/BioGRID) [PMID 32296183]; TLE5 (IntAct/BioGRID) [PMID 32296183]; TNIP2 (BioGRID) [PMID 27609421]; TOP1 (BioGRID) [PMID 35271311]; TRIM28 (BioGRID) [PMID 32068487]; TRIM67 (BioGRID) [PMID 36215168]; TSC1 (IntAct/BioGRID) [PMID 32296183]; TTC27 (BioGRID) [PMID 26344197]; TTC29 (BioGRID) [PMID 26186194]; TUT1 (IntAct/DIP) [PMID 18288197, 21102410]; UBE3D (BioGRID) [PMID 24981860]; UBQLN1 (IntAct/BioGRID/HPRD) [PMID 16189514, 25416956, 32296183]; UBQLN2 (IntAct/BioGRID) [PMID 32296183, 33277362]; UBQLN4 (IntAct/BioGRID/HPRD) [PMID 16713569]; UFSP1 (IntAct/BioGRID) [PMID 32296183]; USP54 (IntAct/BioGRID) [PMID 32296183]; WDR33 (BioGRID) [PMID 24981860]; WWOX (BioGRID) [PMID 24550385]; XPO1 (BioGRID) [PMID 26344197]; ZNF341 (IntAct/BioGRID) [PMID 25416956]; ZRANB1 (BioGRID) [PMID 35944360].
CSTF2 is affected by zinc(2+) (IntAct) [PMID 14681455, 23071092, 32029631, 34230059].
CSTF2 is in a complex with BARD1 (CORUM) [PMID 10477523, 11257228]; BRCA1 (CORUM) [PMID 10477523, 11257228]; CPSF1 (CORUM) [PMID 10669729]; CPSF2 (IntAct/CORUM) [PMID 10669729, 14681455, 23071092, 32029631, 34230059]; CPSF3 (IntAct/CORUM) [PMID 10669729, 14681455, 23071092, 32029631, 34230059]; CSTF1 (IntAct/CORUM) [PMID 10477523, 10669729, 14681455, 29186539, 35177536]; CSTF3 (IntAct/CORUM) [PMID 10477523, 10669729, 14681455, 29186539, 35177536]; SYMPK (IntAct/CORUM) [PMID 10669729, 14681455, 23071092, 32029631, 34230059].